positive regulation of skeletal muscle fiber development
Bos taurus, Gene Ontology annotations

Any process that activates, maintains or increases the rate of skeletal muscle fiber development. Muscle fibers are formed by the maturation of myotubes. They can be classed as slow, intermediate/fast or fast.

Identifier: GO:0048743
Synonyms: positive regulation of skeletal muscle fibre development; positive regulation of skeletal myofiber development; positive regulation of skeletal myofibre development; up regulation of skeletal muscle fiber development; up-regulation of skeletal muscle fiber development; upregulation of skeletal muscle fiber development
Parent terms: is a positive regulation of cell development; is a positive regulation of skeletal muscle tissue development; is a regulation of skeletal muscle fiber development; is a positive regulation of striated muscle cell differentiation
Regulates: positively regulates skeletal muscle fiber development
Aspect: biological process
Evidence codes: IBA biological aspect of ancestor; IEA electronic annotation; ISS sequence or structural similarity

Genes annotated directly (6):
- ACTN3 (actinin alpha 3): involved in, IEA
- MYOD1 (myogenic differentiation 1): involved in, IBA
- MYF6 (myogenic factor 6): involved in, IBA
- MYOG (myogenin): involved in, ISS; IBA; IEA
- MYF5 (myogenic factor 5): involved in, IBA
- SHOX2 (SHOX homeobox 2): involved in, IEA
